# POU4F3 (POU class 4 homeobox 3)

Organism: Homo sapiens
Source: ChEA3 tissue library, prostate
Content: genes co-expressed with the factor in samples of this tissue

Co-expressed genes (300):
FAM170A, RP3-336K20__B.2, MSGN1, AC092578.1, RP4-801G22.3, AC007969.4, AQP12A, RP4-771M4.2, MTND4LP17, MTND3P16, RP4-633H17.2, RPS17P1, RP11-756P10.1, AC016561.1, LIN28AP1, CTD-2593A12.3, RP11-690C23.3, RP4-682E18.1, AC096649.1, MCFD2P1, AQP12B, BCL2L12P1, RP11-270B14.1, RP11-122G18.9, Z95704.3,
CYCSP12, RP11-731C17.1, RP11-373N24.2, C1orf185, ACOT12, CTD-2301A4.1, RP3-522D1.2, RP11-136I13.1, AC092159.1, MAS1L, DPPA2P3, RPL3P13, ELOCP21, RP11-369K17.2, RP11-435F17.3, H1-8, UBL5P3, CTXN3, ASS1P7, DAP3P2, MRPL50P1, PRSS46P, RP11-98D18.7, AC092933.3, PABPC1P7,
RPSAP39, RP11-480D4.4, C3orf22, RP11-478C6.1, VN1R13P, MRPL57P3, AC005041.11, RP11-447H19.4, GTF3AP1, RP11-517B11.6, A4GNT, GUSBP6, RPL6P9, UBTFL8, AC069213.4, CTC-447K7.1, MARK3P3, SEPHS1P6, RP11-451H23.1, RP11-440D17.5, NPY5R, OR7E122P, RP5-837O21.2, EIF3KP1, DUX4L9,
CTD-2522B17.8, RPL7P17, RP11-492I2.1, IL17B, RPL21P42, BRD9P2, GNAT1, GTF2F2P1, RP11-416H1.1, RP11-457M11.6, RP3-520B18.1, RPL23AP40, RP11-648M2.1, RXFP3, CTC-563A5.4, SMIM23, RP11-550I24.3, ZDHHC19, OR13Z3P, RP11-123J14.4, CTD-3214H19.12, RP11-708J19.3, RP11-449H3.2, RP11-332L8.1, KRT18P63,
TMED10P2, MTCO2P21, RP11-669B18.1, CFAP100, ACTG1P1, SNAI1P1, HSD3BP3, RP11-72K17.1, CTD-2235C13.1, IL38, C5orf52, AC015977.5, HTR1F, ROPN1, RP11-57B24.1, AOX3P, TVP23BP1, ALG1L6P, RP11-206P5.2, RP11-530A18.1, COX6B1P5, RP11-466G12.2, HSPE1P23, RP11-546B8.3, RP11-10L12.1,
ZNF474, RP11-478C6.6, HELT, RP11-447L10.1, RP11-201K10.3, RPL17P17, DDX11L10, RP11-764I5.1, OR14L1, TRIML1, SLC25A31, HMGA1P2, COX20P2, HUS1B, AC007919.19, HMGB3P3, SLC31A1P1, RP11-390G14.1, GAPDHP47, SOX30, ALG1L7P, TEKT4, BCL9P1, RP11-157J24.1, CTD-2275D10.2,
RP11-10K17.3, SETP11, SPZ1, AC011242.5, TRIM61, RP11-420L9.2, GABRG1, GMPSP1, LRRC14B, RP11-798K23.5, TMPRSS11GP, PRDX2P3, GPX5, ALLC, CPA3, SETP17, SLC17A3, RP11-72M10.4, DDTP1, KRT18P15, AC009237.11, CTD-2195M15.1, TXNRD3, RAB5CP2, MTATP6P13,
CTD-2015H6.2, FOXD4L1, VN1R20P, RPL12P21, GAPDHP59, CTC-428G20.1, RP11-780M14.1, RP1-130G2.1, CCDC185, RP11-26H16.4, PLAC8L1, DAZL, RP11-447H19.3, GCNT2P1, SEPHS2P1, ADAD1, RPL7P18, AC016894.1, AF196972.3, WBP11P1, OTP, XBP1P1, AC020550.7, RP11-395L14.13, PRAMEF12,
KCNMB2, GNL3LP1, ZNF732, PDHA1P1, ZNF33CP, TMED11P, RP11-529A4.4, RP11-119J18.1, MTND4P11, RP11-529F4.1, RP11-83A24.1, RP11-163O19.8, SLC6A7, RP11-384L8.2, BTN1A1, RPL7P15, RPS14P8, PIP5K1P1, RP11-381E24.4, SLC34A1, ERICH6, TM4SF19-DYNLT2B, RPL38P4, AC010900.2, PRAMEF22,
RP11-723O4.3, RP11-1029M24.1, RP11-281O15.7, ZNF366, SLC25A2, ALMS1P1, HMGB3P22, RP11-461G12.2, AC007679.4, RP5-966M1.7, RP11-529H22.1, TMPRSS7, KRT8P29, MTCO3P9, HSPA8P19, NR1I2, RPL7AP26, RP11-65E22.2, SERBP1P3, AC011742.3, ZNF603P, LARP1P1, RP3-400B16.2, AFP, CCDC190,
RP11-72K17.2, HESX1, AC104451.2, CTD-2375G15.1, RPS4XP7, SETP12, RP11-214O14.1, DPPA2P2, MYL12BP2, ROPN1B, TLR9, HGFAC, RP11-299J3.6, SPINK8, AC138517.6, RP11-15B17.2, GBA3, OR7E59P, RP11-567M21.3, PCDHA1, APOC4, AC069257.6, SLC4A9, CDHR2, TMPRSS11CP,
SMARCE1P6, FOSL1P1, ZNF602P, RP11-456N14.6, PRSS45P, TMCO5A, TEX44, AC132008.1, FGF18, BOLA2P2, SOWAHA, RP11-92K2.2, IL5, LTC4S, TIFAB, TXNP5, RPL30P4, TTC23L, AC016577.1, HMGB1P27, AC097523.1, KRT18P34, AC092651.1, ARHGAP42P5, AANAT
